# Subdural hemorrhage

Organism: Homo sapiens
Source: Human Phenotype Ontology gene annotations

Hemorrhage occurring between the dura mater and the arachnoid mater.

Genes with this phenotype in their diseases (17):
- FGA (fibrinogen alpha chain): congenital afibrinogenemia (OMIM:202400, 1/10)
- FGG (fibrinogen gamma chain): congenital afibrinogenemia (OMIM:202400, 1/10)
- BICD2 (BICD cargo adaptor 2): spinal muscular atrophy, lower extremity-predominant, 2b, prenatal onset, autosomal dominant (OMIM:618291, 1/2)
- RBM10 (RNA binding motif protein 10): TARP syndrome (OMIM:311900, 1/3)
- ERCC8 (ERCC excision repair 8, CSA ubiquitin ligase complex subunit): Cockayne syndrome type 3 (ORPHA:90324, very rare)
- DNM2 (dynamin 2): fetal akinesia-cerebral and retinal hemorrhage syndrome (OMIM:615368, 1/3)
- ERCC6 (ERCC excision repair 6, chromatin remodeling factor): Cockayne syndrome type 3 (ORPHA:90324, very rare)
- STT3A (STT3 oligosaccharyltransferase complex catalytic subunit A): congenital disorder of glycosylation, type Iw, autosomal dominant (OMIM:619714, 1/16)
- F8 (coagulation factor VIII): Moderate hemophilia A (ORPHA:169805, occasional); Severe hemophilia A (ORPHA:169802, occasional)
- ACTA1 (actin alpha 1, skeletal muscle): congenital myopathy 2c, severe infantile, autosomal dominant (OMIM:620278, 1/1)
- SPOUT1 (SPOUT domain containing methyltransferase 1): neurodevelopmental disorder with poor growth, seizures, and brain abnormalities (OMIM:621154, 1/1)
- MMACHC (metabolism of cobalamin associated C): Methylmalonic acidemia with homocystinuria, type cblC (ORPHA:79282, occasional)
- GTPBP2 (GTP binding protein 2): Jaberi-Elahi syndrome (OMIM:617988, 1/1)
- GCDH (glutaryl-CoA dehydrogenase): Glutaryl-CoA dehydrogenase deficiency (ORPHA:25, occasional); glutaryl-CoA dehydrogenase deficiency (OMIM:231670, 6/7)
- FGB (fibrinogen beta chain): congenital afibrinogenemia (OMIM:202400, 1/10)
- ITGA2B (integrin subunit alpha 2b): Glanzmann thrombasthenia 1 (OMIM:273800, 1/1)
- ZFX (zinc finger protein X-linked): intellectual developmental disorder, X-linked, syndromic 37 (OMIM:301118, 1/13)

Identifier: HP:0100309
Synonyms: Subdural haematoma; Subdural haemorrhage; Subdural hematoma
Parent terms: is a Intracranial hemorrhage
